Relations of Homo sapiens CST4 in curated interaction databases, through Pathway Commons

CST4 interacts with ABCA8 (BioGRID) [PMID 33961781]; ACTR3 (IntAct/BioGRID) [PMID 28514442, 33961781]; AKNAD1 (BioGRID) [PMID 33961781]; APLF (IntAct/BioGRID) [PMID 26186194, 28514442, 33961781]; ATP11C (BioGRID) [PMID 33961781]; AXL (IntAct/BioGRID) [PMID 32707033]; B3GALNT1 (IntAct/BioGRID) [PMID 26186194, 28514442, 33961781]; C10orf53 (BioGRID) [PMID 33961781]; CAMK1D (BioGRID) [PMID 26186194]; CCRL2 (IntAct/BioGRID) [PMID 26186194, 28514442, 33961781]; CFB (BioGRID) [PMID 33961781]; CHAC2 (BioGRID) [PMID 33961781]; CHST7 (BioGRID) [PMID 33961781]; CMKLR1 (BioGRID) [PMID 33961781]; COG2 (BioGRID) [PMID 33961781]; COMMD1 (BioGRID) [PMID 33961781]; CORO1C (BioGRID) [PMID 33961781]; CRH (BioGRID) [PMID 33961781]; CRYGN (BioGRID) [PMID 33961781]; CST1 (IntAct/BioGRID) [PMID 28514442, 33961781, 36369321]; CUL4A (BioGRID) [PMID 32235678]; DAZ2 (BioGRID) [PMID 33961781]; DCTN3 (BioGRID) [PMID 33961781]; DDX31 (IntAct/BioGRID) [PMID 28514442, 33961781]; DISP1 (BioGRID) [PMID 33961781].
CST4 interacts with E2F6 (IntAct/BioGRID) [PMID 27705803]; ECE2 (BioGRID) [PMID 33961781]; EEF1AKMT4 (BioGRID) [PMID 33961781]; EEF1AKMT4-ECE2 (BioGRID) [PMID 33961781]; EPSTI1 (IntAct/BioGRID) [PMID 28514442, 33961781]; FKBP14 (BioGRID) [PMID 33961781]; FKBP5 (BioGRID) [PMID 33961781]; FRMD1 (IntAct/BioGRID) [PMID 28514442, 33961781]; FTH1 (IntAct/BioGRID) [PMID 28514442, 33961781]; GIMAP1 (IntAct/BioGRID) [PMID 28514442]; GJB5 (BioGRID) [PMID 33961781]; GKN1 (IntAct/BioGRID) [PMID 28514442, 33961781]; GOLGA8A (BioGRID) [PMID 33961781]; GREM2 (BioGRID) [PMID 33961781]; GTF2B (IntAct/BioGRID) [PMID 26186194, 28514442, 33961781]; HBM (IntAct/BioGRID) [PMID 28514442, 33961781]; HBQ1 (BioGRID) [PMID 33961781]; HERC2 (BioGRID) [PMID 25476789]; HINT2 (BioGRID) [PMID 33961781]; HSPA8 (BioGRID) [PMID 32687490]; IGLL5 (BioGRID) [PMID 24981860]; ITLN2 (BioGRID) [PMID 33961781]; KCNG4 (IntAct/BioGRID) [PMID 26186194, 28514442]; KIR2DS2 (IntAct/BioGRID) [PMID 26186194, 28514442, 33961781]; KLK10 (BioGRID) [PMID 33961781].
CST4 interacts with LRRC8E (BioGRID) [PMID 33961781]; LYPD6B (BioGRID) [PMID 33961781]; MTHFD2L (IntAct/BioGRID) [PMID 28514442]; MUC5AC (IntAct/BioGRID) [PMID 27173435]; NKAP (BioGRID) [PMID 33961781]; NPB (IntAct/BioGRID) [PMID 28514442, 33961781]; NXT1 (BioGRID) [PMID 33961781]; PLEKHG6 (IntAct/BioGRID) [PMID 28514442, 33961781]; PMEPA1 (BioGRID) [PMID 33961781]; POLL (IntAct/BioGRID) [PMID 26186194, 28514442, 33961781]; PRKCE (BioGRID) [PMID 33961781]; RCAN1 (BioGRID) [PMID 33961781]; RCAN2 (IntAct/BioGRID) [PMID 26186194, 28514442, 33961781]; RHOBTB1 (IntAct/BioGRID) [PMID 28514442, 33961781]; RING1 (BioGRID) [PMID 33961781]; RNF141 (BioGRID) [PMID 33961781]; RNF208 (BioGRID) [PMID 31862882]; SCAMP2 (BioGRID) [PMID 33961781]; SLC25A10 (BioGRID) [PMID 26186194, 28514442, 33961781]; SLIRP (BioGRID) [PMID 33961781]; SNAPC1 (BioGRID) [PMID 26186194, 33961781]; SNRPF (IntAct/BioGRID) [PMID 28514442, 33961781]; SNX27 (IntAct/BioGRID) [PMID 28514442, 33961781]; SOD2 (IntAct) [PMID 17353931]; SRRT (BioGRID) [PMID 33961781].
CST4 interacts with STK11 (BioGRID) [PMID 33961781]; TADA3 (BioGRID) [PMID 33961781]; TCF23 (BioGRID) [PMID 33961781]; TIMM10 (BioGRID) [PMID 33961781]; TMEM176B (BioGRID) [PMID 33961781]; TNFRSF19 (IntAct/BioGRID) [PMID 28514442, 33961781]; TPST2 (BioGRID) [PMID 33961781]; TSFM (IntAct/BioGRID) [PMID 28514442, 33961781]; TSGA10IP (BioGRID) [PMID 26186194]; TTL (BioGRID) [PMID 33961781]; UBQLN2 (IntAct/BioGRID) [PMID 32296183]; UBTD2 (IntAct/BioGRID) [PMID 26186194, 28514442, 33961781]; UCP2 (IntAct/BioGRID) [PMID 26186194, 28514442, 33961781]; ULK1 (IntAct/BioGRID) [PMID 32707033]; UQCRQ (IntAct/BioGRID) [PMID 28514442, 33961781]; XRCC1 (BioGRID) [PMID 27173435]; ZG16B (BioGRID) [PMID 24981860]; ZNF491 (IntAct/BioGRID) [PMID 28514442, 33961781]; ZNHIT2 (BioGRID) [PMID 24981860].